molybdopterin cofactor metabolic process
Dictyostelium discoideum, Gene Ontology annotations

The chemical reactions and pathways involving the molybdopterin cofactor (Moco), essential for the catalytic activity of some enzymes, e.g. sulfite oxidase, xanthine dehydrogenase, and aldehyde oxidase. The cofactor consists of a mononuclear molybdenum (Mo-molybdopterin) or tungsten ion (W-molybdopterin) coordinated by one or two molybdopterin ligands.

Identifier: GO:0043545
Synonyms: Moco metabolic process; Moco metabolism; molybdopterin cofactor metabolism
Parent terms: is a organophosphate metabolic process; is a prosthetic group metabolic process
Child terms with annotated genes: Mo-molybdopterin cofactor metabolic process (6); molybdopterin cofactor biosynthetic process (6)
Aspect: biological process
Evidence codes: IBA biological aspect of ancestor; ISS sequence or structural similarity

Genes annotated directly (1):
- mocos (molybdenum cofactor sulfurase): acts upstream of or within, ISS | involved in, IBA

Further genes annotated to more specific terms (5):
mocs1, gphn, mocs2l, mocs2s, mocs3
